microRNA set: holo-[acyl-carrier-protein] synthase activity (GO:0008897)
Species: Homo sapiens
Database: miEAA, GO Annotations indirect mature

microRNAs (58):
hsa-let-7a-3p hsa-let-7b-3p hsa-let-7f-1-3p hsa-let-7f-2-3p hsa-miR-1185-1-3p hsa-miR-1185-2-3p hsa-miR-1228-3p hsa-miR-1272 hsa-miR-132-3p hsa-miR-1322 hsa-miR-143-5p hsa-miR-148a-5p hsa-miR-186-5p hsa-miR-190a-3p hsa-miR-192-5p hsa-miR-194-3p hsa-miR-194-5p hsa-miR-2115-5p hsa-miR-215-5p hsa-miR-216b-3p hsa-miR-221-5p hsa-miR-27a-5p hsa-miR-300 hsa-miR-34a-5p hsa-miR-34c-5p
hsa-miR-377-3p hsa-miR-381-3p hsa-miR-3944-5p hsa-miR-409-3p hsa-miR-412-3p hsa-miR-4477a hsa-miR-449a hsa-miR-449b-5p hsa-miR-4517 hsa-miR-4642 hsa-miR-4666a-3p hsa-miR-4695-5p hsa-miR-4720-5p hsa-miR-4789-5p hsa-miR-4799-3p hsa-miR-5011-5p hsa-miR-507 hsa-miR-520d-5p hsa-miR-524-5p hsa-miR-557 hsa-miR-5588-5p hsa-miR-576-3p hsa-miR-656-3p hsa-miR-6754-3p hsa-miR-6837-3p
hsa-miR-7849-3p hsa-miR-802 hsa-miR-8064 hsa-miR-8069 hsa-miR-8073 hsa-miR-936 hsa-miR-98-3p hsa-miR-98-5p
